microRNA set: glycerophosphodiester phosphodiesterase activity
Species: Homo sapiens
Database: miEAA, miRPathDB GO Molecular function mature

microRNAs (1):
- hsa-miR-6889-3p
